Organism: Homo sapiens
Source: Enrichr library Rare Diseases AutoRIF Gene Lists
Set type: genes associated with a disease
Resource: https://amp.pharm.mssm.edu/geneshot/

Genes (15):
C9orf72, CASP3, CASP8, CIT, DCTN1, DCTN2, DYNC1I1, GRN, HP, MAF, MAPT, PRKN, SNCA, TARDBP, UBC

Gene set: Perry syndrome
